Organism: Homo sapiens
Source: miEAA, NPInter mature

microRNAs (4):
hsa-miR-129-5p, hsa-miR-3167, hsa-miR-409-5p, hsa-miR-876-5p

microRNA set: NONHSAG052586
